Transcription factor: SALL2 (spalt like transcription factor 2)
Species: Homo sapiens
Database: ChEA3 tissue library, heart
Content: genes co-expressed with the factor in samples of this tissue

Co-expressed genes (300):
CD24, RCC2, SLC7A3, GLDC, GABRQ, PHF21B, FOXH1, FRAT2, TMEM125, PTMA, CHEK2, NLRP2, CDCA5, PRKCG, HSP90AB1, NKAIN1, ZNF589, MAD2L2, KDM2B, USP44, HMGB3, SINHCAF, SEPTIN3, FOXA3, RAD54L,
SULT4A1, UNG, TERT, SELENOV, SBK1, PHC1, ORC1, NMU, RMI2, CBLC, CARMIL3, CRIPTO, SYT6, EPHX3, KIF5A, SYN3, GPC2, NELL2, DNMT3B, ZDHHC22, PIF1, CELSR3, FGFR4, CAMKV, SEMA6A,
NUDT10, GUCA1A, AP1M2, PMAIP1, ZNF649, PCSK9, SEPHS1, PAICS, FA2H, FAM220CP, CRIPTO3, TSGA10IP, SOX2, LHFPL4, KDF1, SPAG5, TTLL6, RASAL1, VASH2, ALPG, PIPOX, ECEL1P1, L1TD1, MREG, PAK1,
NKX1-2, HRH3, TUBB4A, LPAR2, FBL, PASK, RND2, MCM7, SMARCD1, CARMIL2, KCNQ2, CRABP1, LIN28A, CLDN6, C16orf96, HES3, SNRPA, ECEL1, ARHGEF16, SYNGR3, TGIF2, GABRA3, INAVA, ESRP2, KRTCAP3,
B3GALT5, KIF2C, PRR35, KCNG3, MCM6, ZNF398, RP11-240B13.2, MYBL2, CDC25A, CENPH, TIMELESS, CKS1B, UTF1, POU5F1, ESRP1, MTA3, NUP210, AUNIP, LARGE2, NUTM1, SMPDL3B, NIPSNAP1, SKA3, CILP2, DPPA2,
CNMD, ZNF296, PDZD4, PSRC1, NCAPG2, TEX19, ADGRG5, DDX11, PLK1, CALB1, ANKRD24, P2RX2, PIM2, CCNB2, DPF1, ZFP42, PHGDH, PKMYT1, FCHO1, SALL3, DAZL, TMEFF1, TERF1, SYT3, RNASEH2A,
BUB1B, DRAXIN, NOLC1, PRSS8, HTR1D, RHOV, CTD-2537I9.19, RCOR2, SSRP1, NANOGP8, GDPD2, DSCC1, KPNA2, CYP2S1, PNPLA5, CRYGEP, GYG2, PFAS, FOXI3, CDC20, DPPA5, CKMT1B, RP11-640N20.6, FGF19, DEPDC1B,
YBX2, MAGEA4, MYCN, TCERG1L, VRTN, MT1G, ZSCAN10, UGT3A2, CNIH2, AUTS2, GLS2, EGR4, PRR36, CRYBG2, TTYH1, NANOGP2, EPHA1, TUBB8, VANGL2, MFSD6L, LEFTY1, GAL3ST1, EFNA3, JPH4, TCF3,
ACTB, RP11-369G6.2, CKMT1A, MEF2B, C2CD4C, GRTP1, TXLNG, CAD, SLC5A6, CLN8, SV2A, PRR5-ARHGAP8, RP11-296A18.5, TUBB8P7, TRIM28, GPRIN2, IGLON5, CENPV, EEF1A1P17, CDC25C, KLHDC7A, GPC4, NLRP7, TDRP, SIRT1,
CEP72, MAP7, MATK, DLEU7, KDM1A, CDCA8, LIG1, EFNA4, RPSAP28, FAM120A2P, RP11-759L5.2, FXYD7, RUVBL1, CPNE9, MCM2, AC104131.1, NEFH, HAPLN4, PODXL2, LSR, LAS1L, UBE2C, ATIC, NLGN3, TUBB,
CEBPZ, C19orf84, TESMIN, DLGAP5, EHMT2, CLDN3, PLA2G3, MEIOB, GABRA5, PDCD2L, EIF4E1B, NCAPH, EEF1A1P15, GPR143, NPM3, GTF3C2, DCAF12L1, RNF44, RPS6KA1, RPL4P3, TEDC2, ADD2, LRRN1, NPM1, RP11-104D3.2,
SLC4A11, PLP1, RP6-24A23.6, GNG4, SAPCD2, CA11, POC1A, TMEM132D, RP11-214N15.5, RHEBL1, PAFAH1B3, PIMREG, CRB3, TOP1MT, LMTK3, RP11-389O22.4, SCNN1G, ETV4, RP11-347C18.1, KLK8, LMNB1, ZNF48, UBBP1, IGFBPL1, NLE1
